Disease: Joubert syndrome 4
Species: Xenopus tropicalis
Database: Alliance of Genome Resources disease annotations
Description: A Joubert syndrome that has material basis in deletions of the NPHP1 gene on chromosome 2q13.
Identifier: DOID:0110999
Synonyms: JBTS4; Joubert syndrome with renal defect
Parent terms: is a Joubert syndrome; is a cystic kidney disease; is a retinal degeneration
Evidence codes: IEA electronic annotation

Associated genes (4):
- ahi1 (Abelson helper integration site 1): implicated via orthology, IEA based on AHI1 (Hsa)
- nphp4 (nephrocystin 4): implicated via orthology, IEA based on NPHP4 (Hsa)
- nphp4.2 (nephronophthisis 4, gene 2): implicated via orthology, IEA based on NPHP4 (Hsa)
- nphp1 (nephronophthisis 1 (juvenile)): implicated via orthology, IEA based on NPHP1 (Hsa)
